# protein-RNA adaptor activity

Organism: Canis lupus familiaris
Source: Gene Ontology annotations
Aspect: molecular function
Evidence codes: IBA biological aspect of ancestor; IEA electronic annotation

The binding activity of a protein that brings together another protein and an RNA, permitting those molecules to function in a coordinated way.

Genes annotated directly (2):
- TIAL1 (TIA1 cytotoxic granule associated RNA binding protein like 1): enables, IBA; IEA
- DGCR8 (DGCR8 microprocessor complex subunit): enables, IEA

Genes annotated directly: enables, IBA (9):
- ELAVL2 (ELAV like RNA binding protein 2)
- LOC480466 (ELAV-like protein 1)
- ELAVL4 (ELAV like RNA binding protein 4)
- TIA1 (TIA1 cytotoxic granule associated RNA binding protein)
- ELAVL3 (ELAV like RNA binding protein 3)
- ELAVL1 (ELAV like RNA binding protein 1)
- A0A8I3Q5X1
- FYTTD1 (forty-two-three domain containing 1)
- CSDE1 (cold shock domain containing E1)

Further genes annotated to more specific terms (20):
- PRRC2A (proline rich coiled-coil 2A)
- ZFP36 (ZFP36 ring finger protein)
- LOC119865722 (YTH domain-containing family protein 1-like)
- IGF2BP1 (insulin like growth factor 2 mRNA binding protein 1)
- RC3H1 (ring finger and CCCH-type domains 1)
- RBM33 (RNA binding motif protein 33)
- HNRNPA2B1 (heterogeneous nuclear ribonucleoprotein A2/B1)
- RC3H2 (ring finger and CCCH-type domains 2)
- YTHDC1 (YTH N6-methyladenosine RNA binding protein C1)
- ZFP36L2 (ZFP36 ring finger protein like 2)
- C1QBP (complement C1q binding protein)
- ZFP36L1 (ZFP36 ring finger protein like 1)
- YTHDC2 (YTH N6-methyladenosine RNA binding protein C2)
- QKI (QKI, KH domain containing RNA binding)
- A0A8I3PDC8
- THUMPD1 (THUMP domain containing 1)
- IGF2BP3 (insulin like growth factor 2 mRNA binding protein 3)
- YTHDF3 (YTH N6-methyladenosine RNA binding protein F3)
- YTHDF2 (YTH N6-methyladenosine RNA binding protein F2)
- SRSF3 (serine and arginine rich splicing factor 3)

Identifier: GO:0140517
Parent terms: is a protein-macromolecule adaptor activity
Child terms with annotated genes: C5-methylcytidine-containing RNA reader activity (1); internal N(7)-methylguanine-containing RNA reader activity (1); protein-RNA sequence-specific adaptor activity (6); protein-tRNA adaptor activity (1); N6-methyladenosine-containing RNA reader activity (11)
